# LINC02259

Organism: Homo sapiens
Source: Enrichr library lncHUB lncRNA Co-Expression
Set type: genes whose expression correlates most with the named gene across public RNA-seq samples
Resource: https://amp.pharm.mssm.edu/lnchub/

Genes (100):
- A1BG (alpha-1-B glycoprotein)
- ABHD1 (abhydrolase domain containing 1)
- ACAA1 (acetyl-CoA acyltransferase 1)
- ACBD4 (acyl-CoA binding domain containing 4)
- ADH4 (alcohol dehydrogenase 4 (class II), pi polypeptide)
- ADH6 (alcohol dehydrogenase 6 (class V))
- AGMO (alkylglycerol monooxygenase)
- AGXT (alanine--glyoxylate aminotransferase)
- AMBP (alpha-1-microglobulin/bikunin precursor)
- ANGPTL3 (angiopoietin like 3)
- APOA5 (apolipoprotein A5)
- APOC1 (apolipoprotein C1)
- APOC3 (apolipoprotein C3)
- APOC4 (apolipoprotein C4)
- APOC4-APOC2 (APOC4-APOC2 readthrough (NMD candidate))
- ASGR1 (asialoglycoprotein receptor 1)
- ASPDH (aspartate dehydrogenase domain containing)
- ATOX1 (antioxidant 1 copper chaperone)
- C17orf100 (chromosome 17 open reading frame 100)
- C4BPB (complement component 4 binding protein beta)
- C8A (complement C8 alpha chain)
- C8G (complement C8 gamma chain)
- CA5A (carbonic anhydrase 5A)
- CCDC159 (coiled-coil domain containing 159)
- CCL16 (C-C motif chemokine ligand 16)
- CFHR2 (complement factor H related 2)
- CPB2 (carboxypeptidase B2)
- CYP8B1 (cytochrome P450 family 8 subfamily B member 1)
- DCXR (dicarbonyl and L-xylulose reductase)
- DDT (D-dopachrome tautomerase)
- DDTL (D-dopachrome tautomerase like)
- DGCR6L (DiGeorge syndrome critical region gene 6 like)
- DLEC1 (DLEC1 cilia and flagella associated protein)
- ETFB (electron transfer flavoprotein subunit beta)
- F11 (coagulation factor XI)
- F12 (coagulation factor XII)
- FAHD2A (fumarylacetoacetate hydrolase domain containing 2A)
- FTCD (formimidoyltransferase cyclodeaminase)
- FUOM (fucose mutarotase)
- GALT (galactose-1-phosphate uridylyltransferase)
- GAMT (guanidinoacetate N-methyltransferase)
- GCDH (glutaryl-CoA dehydrogenase)
- GSTZ1 (glutathione S-transferase zeta 1)
- HAAO (3-hydroxyanthranilate 3,4-dioxygenase)
- HAGH (hydroxyacylglutathione hydrolase)
- HAO1 (hydroxyacid oxidase 1)
- HINT2 (histidine triad nucleotide binding protein 2)
- HMGCL (3-hydroxy-3-methylglutaryl-CoA lyase)
- HP (haptoglobin)
- HPR (haptoglobin-related protein)
- HPX (hemopexin)
- HSD17B8 (hydroxysteroid 17-beta dehydrogenase 8)
- HSPB9 (heat shock protein family B (small) member 9)
- IDNK (IDNK gluconokinase)
- IL27 (interleukin 27)
- ITIH1 (inter-alpha-trypsin inhibitor heavy chain 1)
- ITIH4 (inter-alpha-trypsin inhibitor heavy chain 4)
- KLKB1 (kallikrein B1)
- LEAP2 (liver enriched antimicrobial peptide 2)
- LECT2 (leukocyte cell derived chemotaxin 2)
- MASP2 (MBL associated serine protease 2)
- MAT1A (methionine adenosyltransferase 1A)
- MGMT (O-6-methylguanine-DNA methyltransferase)
- MMAB (metabolism of cobalamin associated B)
- MRPL40 (mitochondrial ribosomal protein L40)
- MRPL46 (mitochondrial ribosomal protein L46)
- MST1 (macrophage stimulating 1)
- MTHFS (methenyltetrahydrofolate synthetase)
- NR1I3 (nuclear receptor subfamily 1 group I member 3)
- NUDT7 (nudix hydrolase 7)
- OCEL1 (occludin/ELL domain containing 1)
- OTC (ornithine transcarbamylase)
- PEX11G (peroxisomal biogenesis factor 11 gamma)
- PIPOX (pipecolic acid and sarcosine oxidase)
- PLA2G12B (phospholipase A2 group XIIB)
- PLGLB1 (plasminogen like B1)
- PLGLB2 (plasminogen like B2)
- PON1 (paraoxonase 1)
- PROC (protein C, inactivator of coagulation factors Va and VIIIa)
- PROZ (protein Z, vitamin K dependent plasma glycoprotein)
- PXMP2 (peroxisomal membrane protein 2)
- RBP4 (retinol binding protein 4)
- RDH16 (retinol dehydrogenase 16)
- RGN (regucalcin)
- SAA4 (serum amyloid A4, constitutive)
- SARDH (sarcosine dehydrogenase)
- SAT2 (spermidine/spermine N1-acetyltransferase family member 2)
- SDSL (serine dehydratase like)
- SERPINA4 (serpin family A member 4)
- SLC25A42 (solute carrier family 25 member 42)
- SLC27A5 (solute carrier family 27 member 5)
- SMIM2 (small integral membrane protein 2)
- ST20-MTHFS (ST20-MTHFS readthrough)
- SULT1A2 (sulfotransferase family 1A member 2)
- TCP10L (t-complex 10 like)
- TMEM205 (transmembrane protein 205)
- TTC36 (tetratricopeptide repeat domain 36)
- TZMP1 (transition zone microprotein 1)
- UPB1 (beta-ureidopropionase 1)
- UQCC5 (ubiquinol-cytochrome c reductase complex assembly factor 5)
